Organism: Xenopus laevis
Source: Gene Ontology annotations
Aspect: molecular function
Evidence codes: IEA electronic annotation

Genes annotated directly: enables, IEA (4):
fdps.L, fdps.S, ggps1.L, ggps1.S

GO term: dimethylallyltranstransferase activity
Catalysis of the reaction: dimethylallyl diphosphate + isopentenyl diphosphate = (2E)-geranyl diphosphate + diphosphate.
Identifier: GO:0004161
Synonyms: dimethylallyltransferase activity; geranyl diphosphate synthase activity
Parent terms: is a prenyl diphosphate synthase activity
